Organism: Homo sapiens
Source: ChEA3, Enrichr query co-occurrence library
Content: the 300 genes that most often appear with the factor in gene lists submitted for enrichment analysis

Co-occurring genes (296):
NCOA3, EGR1, SMIM29, PXDN, BTG2, BHLHE40, HHAT, TXNIP, DDIT4, CREBRF, FOS, HECA, TSC22D3, KLF9, SLFN5, MELTF, CTDSP2, PDPK1, AURKB, ID2, TP53INP1, ITM2C, HOOK2, IL6ST, CDKN1A,
SERPINB8, TRAF3, PLPPR3, NIBAN1, KCTD12, POLR1G, BCL6, ABCA1, TAOK1, KLHL24, CPEB4, IL6R, ZFHX3, LCOR, MLF2, ARID5B, MEF2C, ST3GAL1, FOSL2, CYP1B1, AHNAK, PKN1, GDF15, RORA, DUSP12,
LRIG1, PRKCSH, SORL1, GNPDA1, ID3, FADS1, ZFP36L1, EFNA1, DDR2, ARL4C, CFLAR, UHMK1, GABARAPL1, YPEL2, HOOK1, SESN3, SGK1, KLF6, THBS1, GASK1B, SYTL2, ATP2B4, NEDD9, PIK3R1, DPYSL2,
SVIL, JUN, DHRS3, YPEL5, SLC22A5, ZMAT3, DUSP6, VCAN, TPM1, ATXN1, ANTXR2, DLEC1, PCDHB16, PHLDA1, ARHGAP42, ENC1, PLEKHA1, AGO2, TIMP2, CTSB, PTGS2, ATF3, NFAT5, KLF10, PLXDC2,
CHD6, PLPP3, CXCL10, NRP1, HMOX1, RNF144B, KLF12, JUNB, TGFBR2, RAB31, CSRNP1, BTG1, DAB2, NDRG1, IFI16, BMF, PRNP, PIK3IP1, LPP, RHOB, CD44, CXCR4, RASSF2, ATP1B1, SLC43A2,
SAMHD1, CHST15, HOOK3, IRF1, ARHGEF3, TCF7L2, IFI6, KLF7, ZEB2, TET2, AAK1, RESF1, ADD3, IFIT3, NR4A2, CPEB2, PHACTR2, ZHX2, RBM47, PRDM1, CITED2, PBX1, MXD1, TCP11L2, DDIT3,
ARRDC3, MTSS1, TRIB1, NEURL1, ZEB1, MXI1, IQGAP2, CCND2, TRIB2, SH3PXD2A, KLF4, SAMD9L, ADM, SLC7A5, NFIC, TNFAIP3, TGFBI, ZBTB20, LONP1, VEGFA, PFKFB3, CADPS2, MYO5A, TENT5A, DUSP5,
SLC40A1, PDE4DIP, SLC38A2, ARHGAP26, TRIM22, ZFP36, IRS2, ASXL2, LIMA1, ABCB1, SERPINE1, TIPARP, NFIB, H2AC6, ZNF148, DNPEP, VIM, GBP1, ETS1, SMAD3, ANXA2, TRANK1, PLXNC1, SLC45A4, NFKBIZ,
IER3, SMAD7, EPRS1, IGSF3, SORT1, RIGI, HEG1, PMAIP1, SLC38A1, JAG1, MAFB, SKIL, NFIA, CRISPLD2, CXXC5, FRY, PPFIBP2, APOL6, EPAS1, ABLIM1, ISG20, PTPRE, NAV1, TNIK, TNFSF10,
MAN1C1, HIP1, FOXP1, NFIX, COLEC11, IGF1R, DYRK2, STAT2, ITGB8, ELL2, CBX5, ZNF652, STAT1, PIGU, IL13RA1, CXCL8, ZKSCAN1, SLC7A11, EEIG2, S100A10, ZNF467, UTRN, CCL2, JMY, SPATA13,
CELSR1, NREP, SOCS3, DUSP10, VSIG2, CDK6, ADGRG1, SIPA1L2, ZBTB4, TOB1, EPHX1, AKAP13, ARRDC4, CELF2, SESTD1, FNDC3B, TGFBR3, STOX2, FBXO32, CALCOCO1, GSN, PPP1R15A, AKT3, RGS2, OPTN,
IL7R, MR1, CPA4, GBP2, KMT2C, ITPR1, IRF2BP2, NCOA7, POPDC1, EGR2, LYST, CD83, FKBP5, PTP4A3, ID1, TSPAN5, PDLIM5, GADD45A, SLCO3A1, UBASH3B, PRKCA

Transcription factor: ZNF641 (zinc finger protein 641)
